Organism: Gallus gallus
Source: Gene Ontology annotations
Aspect: molecular function
Evidence codes: IEA electronic annotation

Genes annotated directly (1):
- CYP21A1 (cytochrome P450 family 21 subfamily A member 2): enables, IEA

GO term: 17-hydroxyprogesterone 21-hydroxylase activity
Catalysis of the reaction: 17alpha-hydroxyprogesterone + O2 + reduced [NADPH--hemoprotein reductase] = 11-deoxycortisol + H+ + H2O + oxidized [NADPH--hemoprotein reductase].
Identifier: GO:0103069
Parent terms: is a steroid 21-monooxygenase activity
